Organism: Canis lupus familiaris
Source: Gene Ontology annotations
Aspect: biological process
Evidence codes: IBA biological aspect of ancestor; IEA electronic annotation

Genes annotated directly (6):
- HTR3A (5-hydroxytryptamine receptor 3A): involved in, IEA
- HTR3B (5-hydroxytryptamine receptor 3B): involved in, IEA
- HTR3C (5-hydroxytryptamine receptor 3C): involved in, IBA; IEA
- HTR3E: involved in, IBA; IEA
- LOC478649 (5-hydroxytryptamine receptor 3C-like): involved in, IBA
- LOC488101 (5-hydroxytryptamine receptor 3C-like): involved in, IBA; IEA

GO term: serotonin-gated cation-selective signaling pathway
The series of molecular signals initiated by serotonin binding to a seratonin receptor on the surface of the target cell, followed by the movement of ions through a channel in the receptor complex. Ends with regulation of a downstream cellular process, e.g. transcription.
Identifier: GO:0140227
Synonyms: 5-HT-gated cation-selective signaling pathway; 5-HT-gated cation-selective signalling pathway; 5-hydroxytryptamine-gated cation-selective signaling pathway; 5-hydroxytryptamine-gated cation-selective signalling pathway; serotonin-gated cation-selective signalling pathway
Parent terms: is a serotonin receptor signaling pathway; is a ligand-gated ion channel signaling pathway
